ERG28 (Homo sapiens): relations recorded in curated interaction databases

ERG28 interacts with ALDH2 (IntAct/BioGRID/HPRD) [PMID 16169070]; ANXA1 (IntAct/BioGRID) [PMID 21900206]; ANXA7 (IntAct/BioGRID) [PMID 21900206]; AQP2 (IntAct/BioGRID) [PMID 28931009, 32296183]; AQP3 (IntAct/BioGRID) [PMID 32296183]; AQP6 (IntAct/BioGRID) [PMID 32296183]; BAIAP2 (IntAct/BioGRID/HPRD) [PMID 16169070]; BCAP31 (BioGRID) [PMID 35271311]; BCL2L13 (IntAct/BioGRID) [PMID 32296183]; BID (IntAct/BioGRID) [PMID 21900206]; BTBD2 (IntAct/BioGRID/HPRD) [PMID 16169070]; CCDC106 (IntAct/BioGRID/HPRD) [PMID 16169070]; CCL18 (IntAct/BioGRID/HPRD) [PMID 16169070]; CD53 (IntAct/BioGRID) [PMID 32296183]; CD74 (IntAct/BioGRID) [PMID 32296183]; CDC42 (IntAct/BioGRID/HPRD) [PMID 16169070]; CDK5RAP2 (IntAct/BioGRID/HPRD) [PMID 16169070]; CELF3 (IntAct/BioGRID/HPRD) [PMID 16169070]; CFDP1 (HPRD) [PMID 16169070]; CLDN5 (IntAct/BioGRID) [PMID 32296183]; CLDN7 (IntAct/BioGRID) [PMID 32296183]; CLN8 (BioGRID) [PMID 23142642]; COX17 (IntAct/BioGRID/HPRD) [PMID 16169070]; CRADD (IntAct/BioGRID/HPRD) [PMID 16169070]; CREB1 (IntAct/BioGRID/HPRD) [PMID 16169070].
ERG28 interacts with CREB3 (BioGRID) [PMID 21516116]; CREB3L1 (IntAct/BioGRID) [PMID 32296183]; CSTF2 (IntAct/BioGRID/HPRD) [PMID 16169070]; CYB561 (IntAct/BioGRID) [PMID 32296183]; DYNLL1 (IntAct/BioGRID/HPRD) [PMID 16169070]; EBP (IntAct/BioGRID) [PMID 32296183]; ELOVL4 (IntAct/BioGRID) [PMID 32296183]; ENO1 (BioGRID) [PMID 22658674]; ERBB2 (IntAct/BioGRID) [PMID 31980649]; ERBB3 (IntAct/BioGRID) [PMID 31980649]; ERBB4 (IntAct/BioGRID) [PMID 31980649]; FAM174A (IntAct/BioGRID) [PMID 32296183]; FAM209A (IntAct/BioGRID) [PMID 32296183]; FAS (IntAct/BioGRID/HPRD) [PMID 16169070]; FCGR2B (IntAct/HPRD) [PMID 16169070]; FFAR2 (IntAct/BioGRID) [PMID 32296183]; FXR1 (IntAct/BioGRID/HPRD) [PMID 16169070]; FXYD3 (IntAct/BioGRID) [PMID 32296183]; GADD45A (IntAct/BioGRID) [PMID 21900206]; GET1 (IntAct/BioGRID) [PMID 32296183]; GJB5 (IntAct/BioGRID) [PMID 32296183]; GPR152 (IntAct/BioGRID) [PMID 32296183]; GPR37L1 (IntAct/BioGRID) [PMID 32296183]; GPX8 (IntAct/BioGRID) [PMID 32296183]; GSK3B (IntAct/BioGRID) [PMID 21900206].
ERG28 interacts with HAVCR2 (BioGRID) [PMID 33961781]; HMGB1 (IntAct/BioGRID/HPRD) [PMID 16169070]; HNF4A (BIND) [PMID 14988562]; HNRNPH3 (IntAct/BioGRID/HPRD) [PMID 16169070]; HNRNPUL1 (IntAct/BioGRID) [PMID 16169070]; HSD17B11 (IntAct/BioGRID) [PMID 32296183]; HSPA8 (BioGRID) [PMID 32687490]; HSPE1 (IntAct/BioGRID/HPRD) [PMID 16169070]; HTR2C (IntAct/BioGRID) [PMID 28298427]; HYLS1 (IntAct/BioGRID/HPRD) [PMID 16169070]; IKBKE (IntAct) [PMID 17353931]; JAGN1 (IntAct/BioGRID) [PMID 32296183]; KCNJ6 (IntAct/BioGRID) [PMID 32296183]; KLHL20 (IntAct/BioGRID/HPRD) [PMID 16169070]; LHFPL5 (IntAct/BioGRID) [PMID 32296183]; LMNA (BioGRID) [PMID 24623722]; LSM2 (IntAct/BioGRID/HPRD) [PMID 16169070]; LYPD5 (IntAct/BioGRID) [PMID 32296183]; MAP2K7 (BioGRID) [PMID 35271311]; MAPK8IP2 (IntAct/BioGRID) [PMID 21900206]; MFSD14B (IntAct/BioGRID) [PMID 32296183]; MGST3 (IntAct/BioGRID) [PMID 32296183]; MOV10 (BioGRID) [PMID 22658674]; MPHOSPH6 (IntAct/BioGRID/HPRD) [PMID 16169070]; MRM1 (IntAct/BioGRID) [PMID 32296183].
ERG28 interacts with MRPL38 (IntAct/BioGRID/HPRD) [PMID 16169070]; MRPS12 (IntAct/BioGRID/HPRD) [PMID 16169070]; MS4A3 (IntAct/BioGRID) [PMID 32296183]; MSMO1 (IntAct/BioGRID) [PMID 32296183, 36216146]; MTERF3 (IntAct/BioGRID) [PMID 32296183]; MTNR1B (IntAct/BioGRID) [PMID 26514267]; MUC1 (IntAct/BioGRID) [PMID 32296183]; NAT9 (IntAct/BioGRID/HPRD) [PMID 16169070]; NCR3LG1 (IntAct/BioGRID) [PMID 32296183]; NDUFA3 (IntAct/BioGRID) [PMID 32296183]; NDUFA4L2 (IntAct/BioGRID/HPRD) [PMID 16169070]; NR1H2 (IntAct/BioGRID) [PMID 21900206]; NSDHL (BioGRID) [PMID 36216146]; NSF (IntAct/BioGRID/HPRD) [PMID 16169070]; PAFAH1B3 (IntAct/BioGRID/HPRD) [PMID 16169070]; PCDHA4 (IntAct/BioGRID/HPRD) [PMID 16169070]; PDZK1IP1 (IntAct/BioGRID) [PMID 32296183]; PEX2 (IntAct/BioGRID/HPRD) [PMID 16169070]; PFN1 (IntAct/BioGRID/HPRD) [PMID 16169070]; PHYHIP (IntAct/BioGRID/HPRD) [PMID 16169070]; PIGY (IntAct/BioGRID) [PMID 32296183]; POLE2 (IntAct/BioGRID/HPRD) [PMID 16169070]; POLR2C (IntAct/BioGRID/HPRD) [PMID 16169070]; POLR3F (IntAct/BioGRID/HPRD) [PMID 16169070]; PPP1R8 (IntAct/BioGRID/HPRD) [PMID 16169070].
ERG28 interacts with PQBP1 (IntAct/BioGRID/HPRD) [PMID 16169070]; PSCA (BioGRID) [PMID 32296183]; RAB27A (IntAct/BioGRID/HPRD) [PMID 16169070]; REEP4 (IntAct/BioGRID) [PMID 32296183]; RETREG3 (IntAct/BioGRID) [PMID 32296183]; RPS6KA6 (IntAct/BioGRID) [PMID 21900206]; S100A8 (IntAct/BioGRID/HPRD) [PMID 16169070]; SAR1A (IntAct/BioGRID) [PMID 32296183]; SAT1 (IntAct/BioGRID/HPRD) [PMID 16169070]; SCN3B (IntAct/BioGRID) [PMID 32296183, 33961781]; SEPHS1 (IntAct/BioGRID/HPRD) [PMID 16169070]; SERPINB9 (IntAct/BioGRID/HPRD) [PMID 16169070]; SGPL1 (IntAct/BioGRID) [PMID 32296183]; SLC10A6 (IntAct/BioGRID) [PMID 32296183]; SLC26A6 (IntAct/BioGRID) [PMID 32296183]; SLC34A2 (IntAct/BioGRID) [PMID 32296183]; SNRPB (IntAct/BioGRID/HPRD) [PMID 16169070]; SNRPG (IntAct/BioGRID/HPRD) [PMID 16169070]; SSMEM1 (IntAct/BioGRID) [PMID 32296183]; STOM (IntAct/BioGRID) [PMID 32296183]; STX1A (IntAct/BioGRID) [PMID 32296183]; SULT1E1 (IntAct/BioGRID/HPRD) [PMID 16169070]; TFG (IntAct/BioGRID/HPRD) [PMID 16169070]; TGOLN2 (BioGRID) [PMID 35696571]; TK1 (IntAct/BioGRID/HPRD) [PMID 16169070, 21900206].
ERG28 interacts with TLCD4 (IntAct/BioGRID) [PMID 32296183]; TM4SF19 (IntAct/BioGRID) [PMID 32296183]; TMEM106A (IntAct/BioGRID) [PMID 32296183]; TMEM222 (IntAct/BioGRID) [PMID 32296183]; TMEM31 (BioGRID) [PMID 32296183]; TMEM63C (BioGRID) [PMID 33961781]; TMPRSS2 (IntAct/BioGRID) [PMID 32296183]; TOMM5 (BioGRID) [PMID 31536960]; TSC22D1 (IntAct/BioGRID) [PMID 21900206]; TTR (IntAct/BioGRID) [PMID 21900206]; ZFP64 (IntAct/BioGRID/HPRD) [PMID 16169070]; ZNF24 (IntAct/BioGRID/HPRD) [PMID 16169070].